Set: txa2
Species: Homo sapiens
Database: Harmonizome dataset GeneRIF Biological Term Annotations
Set type: biological term
Association: gene-biological term associations from literature-supported statements describing functions of genes
Measurement: association by literature curation

Genes (22):
GNA13, ITGB3, GNA12, PTGS1, IL4R, CXCL8, TLR4, AQP4, CCL2, AQP1, PPARG, GP1BA, PTGS2, LIMK1, TBXA2R, TBXAS1, P2RX1, RHOA, AQP9, TLR2, ITGA2B, CAMP
